Gene set: GOBP_POSITIVE_REGULATION_OF_MICROGLIAL_CELL_ACTIVATION
Species: Homo sapiens
Database: MSigDB 2026.2.Hs, GO biological process
Description: positive regulation of microglial cell activation
Exact source: GO:1903980

Members (8):
CCL3, TTBK1, MIR142, STAP1, TREM2, TAFA3, MMP8, LRRK2
